Organism: Rattus norvegicus
Source: Rat Genome Database disease ontology annotations
Evidence codes: EXP inferred from experiment; IAGP association of genotype and phenotype; IEP expression pattern; ISO sequence orthology; ISS sequence or structural similarity

Genes annotated directly (19):
- Cyp2e1 (cytochrome P450, family 2, subfamily e, polypeptide 1): treatment, IEP PMID:23543859
- Hnf1a (HNF1 homeobox A): exacerbates, ISO PMID:17663417 | susceptibility, IAGP PMID:12355088; IAGP PMID:14598263
- Map3k8 (mitogen-activated protein kinase kinase kinase 8): ameliorates, ISO PMID:26560698
- Kras (KRAS proto-oncogene, GTPase): induces, IAGP PMID:8446626
- Ctnnb1 (catenin beta 1): ISO from CTD PMID:21147764
- Nr1h4 (nuclear receptor subfamily 1, group H, member 4): ISO PMID:17183066
- Cdkn1b (cyclin-dependent kinase inhibitor 1B): ISO from CTD PMID:17620307
- Hras (HRas proto-oncogene, GTPase): ISO from CTD PMID:8200073
- Unc45a (unc-45 myosin chaperone A): ISO from ClinVar PMID:25741868
- Carm1 (coactivator-associated arginine methyltransferase 1): IEP PMID:23912631
- Ube2e2 (ubiquitin-conjugating enzyme E2E 2): ISO from CTD PMID:27914986
- Hp (haptoglobin): IEP PMID:10569800
- Cyp3a23-3a1 (cytochrome P450, family 3, subfamily a, polypeptide 23-polypeptide 1): EXP from CTD PMID:10959800
- A2m (alpha-2-macroglobulin): IEP PMID:15509519; ISO from CTD PMID:15509519
- Tmem70 (transmembrane protein 70): ISO from CTD PMID:27914986
- Ptpn11 (protein tyrosine phosphatase, non-receptor type 11): ISS from MouseDO
- Pten (phosphatase and tensin homolog): ISO PMID:15199412; ISO from CTD PMID:27022031
- Mki67 (marker of proliferation Ki-67): ISO from CTD PMID:31939706
- Nr1i3 (nuclear receptor subfamily 1, group I, member 3): ISO from CTD PMID:25656644

Disease: hepatocellular adenoma
A liver benign neoplasm that is located in liver cells and that is composed_of epithelial tissue in which tumor cells form glands or glandlike structures.
Identifier: DOID:0050868
Synonyms: Benign Hepatoma; benign hepatomas; hepatocellular adenomas; liver cell adenoma; liver cell adenomas
Parent terms: is a adenoma; is a liver benign neoplasm
Child terms with annotated genes: familial hepatic adenoma (1)
